# Hyperemia

Organism: Homo sapiens
Source: DisGeNET, curated associations
Class: Disease or Syndrome

Associated genes (13):
- ADIPOQ (adiponectin, C1Q and collagen domain containing): score 0.32; CTD; 1 papers
- ADA (adenosine deaminase): score 0.31; CTD; 2 papers
- ADRB1 (adrenoceptor beta 1): score 0.31; CTD; 1 papers
- IL1B (interleukin 1 beta): score 0.31; CTD; 1 papers
- PTGS2 (prostaglandin-endoperoxide synthase 2): score 0.31; CTD; 1 papers
- ADCYAP1 (adenylate cyclase activating polypeptide 1): score 0.30; CTD; 1 papers
- AGT (angiotensinogen): score 0.30; CTD; 1 papers
- BDKRB2 (bradykinin receptor B2): score 0.30; CTD; 1 papers
- CAT (catalase): score 0.30; CTD; 1 papers
- KNG1 (kininogen 1): score 0.30; CTD; 1 papers
- LIPC (lipase C, hepatic type): score 0.30; CTD; 1 papers
- NOS2 (nitric oxide synthase 2): score 0.30; CTD; 1 papers
- TAC1 (tachykinin precursor 1): score 0.30; CTD; 2 papers

UMLS: C0020452
